# GO0042113 b cell activation

Organism: Rattus norvegicus
Source: miEAA, miRWalk GO mature

microRNAs (2):
rno-miR-1-3p rno-miR-384-5p
